# APIP

Organism: Homo sapiens
Source: Harmonizome dataset Pathway Commons Protein-Protein Interactions
Set type: interacting protein
Association: protein-protein associations from low-throughput or high-throughput protein-protein interaction data
Measurement: association by data aggregation

APAF1 interacting protein. APIP is an APAF1 (MIM 602233)-interacting protein that acts as a negative regulator of ischemic/hypoxic injury (Cho et al., 2004 [PubMed 15262985]).[supplied by OMIM, Dec 2008] (NCBI Entrez Gene Database, 51074)

Genes (15):
TRAF1, SUMO1, VIM, ONECUT1, UBC, PPP1CC, NEDD8, NUDT18, LNX1, ELAVL1, NIF3L1, HNF4A, TRAF2, APAF1, VPS25

Link: http://www.ncbi.nlm.nih.gov/gene/51074
